Organism: Mus musculus
Source: miEAA, GO Annotations indirect mature

microRNAs (82):
mmu-miR-106a-5p, mmu-miR-1192, mmu-miR-125b-5p, mmu-miR-126a-3p, mmu-miR-126a-5p, mmu-miR-136-5p, mmu-miR-146a-5p, mmu-miR-150-5p, mmu-miR-15a-5p, mmu-miR-16-5p, mmu-miR-17-3p, mmu-miR-17-5p, mmu-miR-181a-5p, mmu-miR-185-5p, mmu-miR-190a-5p, mmu-miR-1912-3p, mmu-miR-1948-3p, mmu-miR-1958, mmu-miR-200a-3p, mmu-miR-204-5p, mmu-miR-205-5p, mmu-miR-20a-5p, mmu-miR-20b-5p, mmu-miR-210-3p, mmu-miR-223-3p,
mmu-miR-26a-5p, mmu-miR-297a-5p, mmu-miR-297b-3p, mmu-miR-297b-5p, mmu-miR-297c-5p, mmu-miR-29b-3p, mmu-miR-3065-5p, mmu-miR-30e-5p, mmu-miR-323-3p, mmu-miR-324-3p, mmu-miR-324-5p, mmu-miR-326-3p, mmu-miR-329-3p, mmu-miR-340-5p, mmu-miR-344d-3p, mmu-miR-344e-3p, mmu-miR-3473a, mmu-miR-362-3p, mmu-miR-376c-3p, mmu-miR-381-3p, mmu-miR-410-3p, mmu-miR-425-5p, mmu-miR-452-3p, mmu-miR-466a-3p, mmu-miR-466d-3p,
mmu-miR-466d-5p, mmu-miR-466e-3p, mmu-miR-466f-3p, mmu-miR-466h-5p, mmu-miR-466i-3p, mmu-miR-466i-5p, mmu-miR-466j, mmu-miR-466k, mmu-miR-466l-5p, mmu-miR-466m-5p, mmu-miR-466n-3p, mmu-miR-466n-5p, mmu-miR-467f, mmu-miR-467g, mmu-miR-495-3p, mmu-miR-499-5p, mmu-miR-5101, mmu-miR-539-3p, mmu-miR-590-3p, mmu-miR-669a-3-3p, mmu-miR-669a-3p, mmu-miR-669f-3p, mmu-miR-669m-3p, mmu-miR-669m-5p, mmu-miR-669o-3p,
mmu-miR-696, mmu-miR-712-5p, mmu-miR-741-3p, mmu-miR-758-3p, mmu-miR-882, mmu-miR-9-5p, mmu-miR-93-5p

microRNA set: commissural neuron axon guidance (GO:0071679)
